# glycolate biosynthetic process

Organism: Canis lupus familiaris
Source: Gene Ontology annotations
Aspect: biological process
Evidence codes: IEA electronic annotation

The chemical reactions and pathways resulting in the formation of glycolate, the anion of hydroxyethanoic acid (glycolic acid).

Genes annotated directly (1):
- PARK7 (Parkinsonism associated deglycase): involved in, IEA

Identifier: GO:0046295
Synonyms: glycolate anabolism; glycolate biosynthesis; glycolate formation; glycolate synthesis
Parent terms: is a glycolate metabolic process; is a primary alcohol biosynthetic process; is a monocarboxylic acid biosynthetic process
